Organism: Mus musculus
Source: Gene Ontology annotations
Aspect: biological process
Evidence codes: IBA biological aspect of ancestor; IEA electronic annotation; ISO sequence orthology

Genes annotated directly (4):
- Pdcd6ip (programmed cell death 6 interacting protein): involved in, ISO
- Sdc1 (syndecan 1): involved in, IBA; IEA; ISO
- Sdc4 (syndecan 4): involved in, IBA; IEA; ISO
- Sdcbp (syndecan binding protein): involved in, IEA; ISO

GO term: positive regulation of extracellular exosome assembly
Any process that activates or increases the frequency, rate or extent of extracellular vesicular exosome assembly.
Identifier: GO:1903553
Synonyms: up regulation of extracellular vesicular exosome assembly; up-regulation of extracellular vesicular exosome assembly; upregulation of extracellular vesicular exosome assembly
Parent terms: is a positive regulation of organelle assembly; is a regulation of extracellular exosome assembly
Regulates: positively regulates extracellular exosome assembly
